Organism: Homo sapiens
Source: miEAA, miRWalk GO mature

microRNAs (8):
hsa-miR-124-3p, hsa-miR-148b-3p, hsa-miR-16-5p, hsa-miR-17-3p, hsa-miR-30a-5p, hsa-miR-320a-3p, hsa-miR-335-5p, hsa-miR-98-5p

microRNA set: GO0008528 g protein coupled peptide receptor activity
